# Foxa2 (forkhead box A2) (part 4 of 4)

Organism: Mus musculus
Source: UniBind robust binding sites
Method: ChIP-seq peaks with a well-placed motif match, within 1000 bases of a transcription start site; from most of the collection's experiments

Genes with a site, most supported first, continued:
ENSMUSG00000086052, Tox, Rab2a, Cfap418, Ndufaf6, Ints8, Rad54b, Fsbp, Gem, ENSMUSG00000084518, Tmem67, Cibar1, Triqk, ENSMUSG00000080359, Gm11819, Runx1t1, Gm11837, Gm11856, Calb1, Mir6400, Decr1, Cngb3, Rmdn1, Ccnc, Usp45,
Pnisr, Mms22l, Klhl32, Ndufaf4, Ufl1, Map3k7, ENSMUSG00000087049, Casp8ap2, Ankrd6, Pm20d2, Mir8118, Gm11935, Zfp292, Aco1, Tmem215, 4933428C19Rik, Aptx, ENSMUSG00000094959, ENSMUSG00000095871, Mir5123, Bag1, Nfx1, Dcaf12, Sigmar1, Vcp,
Pigo, Unc13b, Rusc2, Gm12492, Rnf38, Fbxo10, Frmpd1, Trmt10b, Slc25a51, Aldh1b1, Tdrd7, Tmod1, Tbc1d2, Gm568, Anks6, ENSMUSG00000084199, ENSMUSG00000098518, Invs, Acnat2, Acnat1, Rnf20, Smc2, Smc2os, Nipsnap3b, Abca1,
Lexis1, Slc44a1, ENSMUSG00000081504, ENSMUSG00000085020, Elp1, Abitram, Epb41l4b, Ecpas, Gng10, Susd1, Gm12529, Hsdl2, Gm12543, Mup6, ENSMUSG00000083239, Mup2, Mup9, Mup-ps4, Mup10, Mup11, Mup22, ENSMUSG00000094948, ENSMUSG00000083304, Mup-ps20, Zfp37,
Slc31a2, Bspry, Hdhd3, Alad, Pole3, 4933430I17Rik, Rgs3, ENSMUSG00000086139, Kif12, Orm1, Atp6v1g1, Brinp1, ENSMUSG00000046341, Gm11228, Gm25653, Dmac1, Gm11252, ENSMUSG00000081890, ENSMUSG00000087540, Gm5860, Gm11264, Zdhhc21, Psip1, Gm25899, Gm12421,
Cntln, Dennd4c, Mllt3, Gm26566, Mir31, Wincr1, Gm12602, Mtap, Cdkn2a, Gm12608, ENSMUSG00000098669, Plaa, Mysm1, ENSMUSG00000086251, ENSMUSG00000052767, Cyp2j9, ENSMUSG00000085710, Patj, Usp1, Angptl3, Foxd3, Itgb3bp, Pgm1, Ube2u, 0610043K17Rik,
Dnajc6, Prame62, Sgip1, Insl5, Gm12710, Mier1, Oma1, Dab1, C8a, Gm12722, Gm12731, Usp24, Tmem61, Ttc22, Pars2, Gm12746, Gm12802, Tmem59, ENSMUSG00000082279, 4933424M12Rik, ENSMUSG00000028612, Echdc2, Gm12737, Cc2d1b, Gm12743,
Zfyve9, Btf3l4, Txndc12, Rab3b, 8030443G20Rik, Nrdc, Osbpl9, Gm12808, Elavl4, Gm28864, Cmpk1, Cyp4x1, Cyp4x1os, Cyp4a30b, Cyp4a31, Cyp4a32, Nsun4, Lrrc41, Uqcrh, Rad54l, Mast2, Ipp, Nasp, Ccdc163, Mmachc,
Tesk2, ENSMUSG00000088845, ENSMUSG00000088902, ENSMUSG00000094405, Dmap1, B4galt2, Gm12841, Hyi, Med8, Szt2, 2610528J11Rik, Ebna1bp2, Cfap57, Or10ak8, Slc2a1, P3h1, Zfp69, Mir7015, Gm23540, Ppt1, Mfsd2a, ENSMUSG00000087307, Rhbdl2, Mycbp, Rragc,
Gm12905, Gnl2, Mrps15, Oscp1, Lsm10, Stk40, Ago3, Ago4, Dlgap3, Phc2, Ak2, Zbtb8a, Iqcc, Ccdc28b, Txlna, Zcchc17, Snrnp40, Snord85, Ptpru, Gmeb1, Trnau1ap, Phactr4, Ahdc1, Tmem222, Gpatch3,
Pigv, Mir7227, Hmgn2, Sh3bgrl3, Zfp593, Fam110d, 1700021N21Rik, Aunip, Mtfr1l, Tmem50a, Syf2, Gm15979, Rcan3, Grhl3, Il22ra1, ENSMUSG00000082743, Gm13009, E2f2, Hnrnpr, ENSMUSG00000082711, Tex46, Gm12986, Gm22180, C1qa, Ece1,
Hp1bp3, ENSMUSG00000078519, Camk2n1, Rnf186, Ubr4, Aldh4a1, Mir7020, Klhdc7a, Mir2139, ENSMUSG00000086960, Gm13021, Arhgef10l, 4930515B02Rik, Crocc, ENSMUSG00000093180, Gm13059, Fhad1, Gm13062, Pramel12, Aadacl4fm4, Gm38074, Vps13d, ENSMUSG00000093919, Miip, Fv1,
Gm13156, Mthfr, ENSMUSG00000078494, Mad2l2, Exosc10, Srm, Ciroz, Spsb1, H6pd, Rere, Slc45a1, Per3, Camta1, Klhl21, Nol9, Tas1r1, Hes3, Icmt, Gm833, BC039966, Cfap74, Nadk, Mrpl20, Gm16008, 9430015G10Rik,
Plekhn1, Noc2l, Cdk6, Pex1, Rbm48, Gatad1, Krit1, ENSMUSG00000105560, Gm43112, ENSMUSG00000105864, Cdk14, Gtpbp10, Steap2, Zfp804b, Gm15730, Abcb1b, Gm5106, Gm17936, ENSMUSG00000099209, Gm15611, Elapor2, Gm15734, Gm23312, Sema3e, Gm26954,
ENSMUSG00000104886, Sema3c, Magi2, Gm29254, Phtf2, Gsap, Fam185a, Ccdc146, Lrrc17, Napepld, Psmc2, Dnajc2, Orc5, 6030443J06Rik, Srpk2, ENSMUSG00000088359, Gm43566, Rint1, ENSMUSG00000095205, Snhg26, Hycc1, Klhl7, Nup42, ENSMUSG00000086769, Tmub1,
ENSMUSG00000105858, Prkag2, ENSMUSG00000054116, Gm18343, Gm43143, Dpp6, Paxip1, Gm43611, Lmbr1, ENSMUSG00000097561, ENSMUSG00000078182, Tyms, Hadha, Hadhb, Mir1960, Selenoi, Cimip2c, ENSMUSG00000088327, Slc35f6, Mir5625, Mapre3, ENSMUSG00000106229, Ost4, Mpv17, Zfp513,
Fndc4, Gm43809, Mrpl33, Ppp1cb, ENSMUSG00000107277, Gm2420, Pisd, Ywhah, Gm43849, Uvssa, Nsd2, Gm42867, Rgs12, Lrpap1, Trmt44, H2af-ps1, Psapl1, Grpel1, 2210406O10Rik, Tbc1d14, Gm42507, Gm24878, Gm26647, Gm40289, Stx18,
Tmem128, Gm22779, ENSMUSG00000087845, ENSMUSG00000107030, Hs3st1, Gm16223, Gm7854, Gm43020, Fbxl5, Gm43182, Gm42555, Gm43184, Gm43183, Gm42966, ENSMUSG00000105136, Gm43303, Lap3, Fam184b, 9630001P10Rik, Ncapg, 1600023N17Rik, ENSMUSG00000029089, Gm42919, Kcnip4, ENSMUSG00000106469,
Gm42770, Adgra3, Gm42460, ENSMUSG00000105442, Gm42617, Dhx15, 9230114K14Rik, Gm3519, Pi4k2b, Anapc4, ENSMUSG00000090642, ENSMUSG00000077316, ENSMUSG00000077696, Gm43705, Gm42482, Gm42484, Gm42486, Gm43045, Pgm2, Tbc1d1, Tlr1, Tlr6, Fam114a1, Mir574, ENSMUSG00000106978,
Gm42646, Gm43004, ENSMUSG00000106768, Gm43775, Gm43323, ENSMUSG00000107125, ENSMUSG00000106706, Tmem33, Gm40314, Gnpda2, Gabrg1, Atp10d, Nfxl1, Ociad1, ENSMUSG00000107272, 1700019F05Rik, Usp46, ENSMUSG00000106735, Gm15981, Gm17906, Pdgfra, Gm42802, Gm42803, Mir7025, Gm42800,
ENSMUSG00000083152, Clock, Gm43658, ENSMUSG00000072852, Hopx, Igfbp7, Adgrl3, Gm43594, Stap1, Ugt2b35, Ugt2b37, Gm21049, Csn1s1, Gm42845, Csn3, Gm15682, Gc, Gm6366, Cox18, Gm43449, Gm19619, Odaph, Cdkl2, G3bp2, Cxcl9,
Ccng2, Gm43147, Bmp2k, Gm9484, Gm2861, Prdm8, Gm35394, Enoph1, Hnrnpdl, Sec31a, Hpse, Nkx6-1, ENSMUSG00000105097, 9430085M18Rik, Mapk10, Gm18702, Ptpn13, 1700016H13Rik, Hsd17b13, Gm43333, ENSMUSG00000105615, Gbp9, Lrrc8c, Gm43817, Glmn,
Rpap2, Evi5, Gm26387, Gm9850, Mtf2, Ccdc18, Tmed5, Crlf2, Gm15446, Gm35315, Golga3, ENSMUSG00000086247, A630023P12Rik, Mir7026, Pitpnb, ENSMUSG00000099219, Gm27680, Gm43118, Tpst2, Tfip11, Gm27004, 1700034G24Rik, Gm30529, Sgsm1, Iscu,
Gm43336, Ssh1, Myo1h, Kctd10, Ube3b, Mmab, Mvk, Ankrd13a, Git2, Gm57857, Oasl1, Gm13822, ENSMUSG00000106838, Pop5, Rnf10, Pla2g1b, Sirt4, Bicdl1, C330018A13Rik, Rfc5, ENSMUSG00000086075, ENSMUSG00000098072, Spring1, Rnft2, ENSMUSG00000095477,
Med13l, Gm43788, Gm43275, Gm43052, 1700081H04Rik, Cfap73, Rasal1, Gm15749, Rpl6, Gm26205, Tmem116, Erp29, Cux2, Arpc3, Gm43360, Gm43361, Gm22965, Gm43301, Gm10064, Camkk2, Gm43684, Rnf34, Orai1, ENSMUSG00000106555, 4932422M17Rik,
AI480526, Setd1b, Hpd, Gm43409, ENSMUSG00000087336, Mlxip, Gm15747, Gm42908, Zcchc8, Gm43661, Pitpnm2, Mphosph9, Mtrfr, Gm37415, Gtf2h3, Eif2b1, Dnah10, ENSMUSG00000106082, Gm42838, Gm42633, Gm42952, Glt1d1, Gm42495, ENSMUSG00000105271, Rimbp2,
ENSMUSG00000060419, Sfswap, ENSMUSG00000104873, Mrps17, Tmem248, Gm6598, Sbds, Tyw1, Caln1, 4930563F08Rik, Gm42993, Gm43188, Gm43186, Auts2, Gm28616, Gm43480, Gtf2i, Gtf2ird1, Gm42882, Clip2, Gm42884, ENSMUSG00000107322, Gm50473, Cldn3, Bud23,
Dnajc30, Vps37d, Mlxipl, Tbl2, Rhbdd2, Orai2, Cux1, 4933404O12Rik, Cldn15, Plod3, Znhit1, Vgf, Ufsp1, Mir8116, Irs3, Gm29127, Zkscan1, Zscan21, Cnpy4, Taf6, Mblac1, ENSMUSG00000089783, Gm43645, Zfp157, Zfp68,
Gm42815, Pdgfa, Dnaaf5, ENSMUSG00000086873, Cox19, Gper1, Chlsn, Zfand2a, Snx8, Brat1, Gna12, Gm43556, Gm43557, Foxk1, Actb, Gm43378, Zfp12, Zdhhc4, ENSMUSG00000089889, Gm43397, Aimp2, ENSMUSG00000079109, Bhlha15, Bri3, Kpna7,
Gm43561, Cyp3a57, Cyp3a16, Cyp3a44, Cyp3a25, Cyp3a59, Gm34333, Rpl21, Gtf3a, Mtif3, Plut, Cdx2, Urad, Gm43460, Pan3, Gm43156, Slc7a1, ENSMUSG00000107098, Uspl1, ENSMUSG00000107317, ENSMUSG00000107271, Gm20488, Tex26, Wdr95, Hsph1,
Gm42558, Gm42557, Gm23641, ENSMUSG00000106764, N4bp2l1, N4bp2l2, Pds5b, Bet1, Col1a2, Gm43921, Peg10, Gm44424, 1700019G24Rik, Slc25a13, Gm20619, Sem1, Gm43961, Gm43962, ENSMUSG00000084418, Rpa3, Gm45062, Gm16043, Ica1, Nxph1, Phf14,
ENSMUSG00000083620, Gpr85, Gm36406, Tes, Gm15473, D830026I12Rik, Cav2, St7, ENSMUSG00000098567, ENSMUSG00000098767, ENSMUSG00000098525, ENSMUSG00000098874, Gm42852, Ankrd7, Gm42573, Iqub, Mir592, LOC118567373, Hilpda, Flnc, Irf5, Ahcyl2, ENSMUSG00000082036, Nrf1, Zc3hc1,
Cpa2, Cep41, Copg2, ENSMUSG00000085321, ENSMUSG00000086922, Gm37728, Gm43154, Gm14540, Gm42895, Chchd3, Gm22321, ENSMUSG00000086762, Akr1b1, Bpgm, Gm13860, Slc23a4, Stmp1, ENSMUSG00000095986, Creb3l2, Atp6v0a4, D630045J12Rik, Zc3hav1l, Ift56, Ubn2, Mir7670,
Slc37a3, Dennd2a, Mrps33, Tmem178b, Gm26833, Agk, Dennd11, Ssbp1, Prss37, Moxd2, ENSMUSG00000102622, Gm49885, Trbv12-3, Trbv29, Trbv31, Sval2, ENSMUSG00000107543, ENSMUSG00000084422, Epha1, Arhgef5, Gm44731, Cntnap2, Gm43874, Gm43869, Gm43882,
Rny1, Pdia4, ENSMUSG00000094557, Zfp746, Tmem176a, Tmem176b, Aoc1l3, ENSMUSG00000107916, Ccdc126, Npy, Cycs, 5430402O13Rik, Spmip4, C530044C16Rik, Gm44109, Gm6559, Hnrnpa2b1, Cbx3, Snx10, ENSMUSG00000102373, Hottip, ENSMUSG00000099173, ENSMUSG00000099229, Evx1, ENSMUSG00000089209,
Jazf1, ENSMUSG00000108081, Nod1, Gars1, ENSMUSG00000106152, Avl9, Kbtbd2, ENSMUSG00000108080, Vmn1r11, Vmn1r20, ENSMUSG00000092903, Gm43994, ENSMUSG00000107755, Ccser1, ENSMUSG00000097924, Gm19131, Grid2, ENSMUSG00000108242, Hpgds, Vmn1r-ps24, Gadd45a, E230016M11Rik, Gm43284, Igkv5-39, Igkv6-25,
ENSMUSG00000105862, Rpia, Foxi3, Fabp1, Rnf103, Chmp3, ENSMUSG00000107406, Kdm3a, Polr1a, Ptcd3, ENSMUSG00000108371, Gm45051, Rnf181, Vamp5, Retsat, Gm20536, ENSMUSG00000107440, Gm44235, Gm44286, Gm44437, Reg3g, Gm44202, Gm32591, Aup1, Htra2,
Wbp1, Ino80b, Rtkn, Dctn1, Mob1a, Gm21284, Gm15475, Gm44011, ENSMUSG00000088849, Exoc6b, Alms1, Gm43588, Nat8f2, Tprkb, Nat8f1, 4930553P18Rik, Gm43917, Timcc, Tia1, A430078I02Rik, Pcbp1, 1600020E01Rik, Gm44292, Snrnp27, Nfu1,
Gkn3, Aplf, E230015B07Rik, Hmces, Gm26636, Gm5577, Rpn1, Sec61a1, Gm44430, Mgll, ENSMUSG00000097730, Gm43999, Tpra1, Chchd6, Vmn1r-ps34, Gm45901, ENSMUSG00000089781, Iqsec1, Hdac11, Gm14573, Xpc, Lsm3, Gm45217, ENSMUSG00000108574, Gm44249,
Mrps25, Prickle2, Kbtbd8, ENSMUSG00000085413, Suclg2, Tmf1, ENSMUSG00000094510, Gm32592, Gm44104, Gm20696, Eif4e3, Gm33201, Shq1, ENSMUSG00000107989, Ppp4r2, Gm43948, Gm43953, Pdzrn3, Trnt1, Sumf1, Gm17055, Arl8b, Lmcd1, Rad18, Rpusd3,
Gm44167, Gm15083, Gm17482, Pparg, Raf1, Rpl32, Snora7a, Washc2, 9530062K07Rik, Zfand4, Gm44103, Marchf8, Gm44957, Gm44237, Zfp422, Gm43930, ENSMUSG00000108038, Gm45083, Zfp637, Zfp239, Gm43863, Rasgef1a, Csgalnact2, ENSMUSG00000107933, Cacna1c,
Erc1, Rad52, ENSMUSG00000097831, Gm16199, Mir706, Ninj2, Gm20692, Gm4651, Usp18, Gm44148, Gm43922, Gm43934, Mug5, Gm44184, Mug7-ps, Aicda, Gm16556, Vmn2r19, Vmn2r-ps34, C1ra, Phb2, Emg1, Spsb2, Cdca3, Usp5,
Mlf2, ENSMUSG00000089617, Gm28967, ENSMUSG00000101191, Parp11, Gm42739, ENSMUSG00000107946, Clec2e, Clec2d, Tmem52b, Tas2r140, Bcl2l14, Cdkn1b, Ddx47, Emp1, Gm26105, Gucy2c, H2aj, ENSMUSG00000105415, Erp27, ENSMUSG00000107734, Eps8, Strap, Mgst1, Lmo3,
ENSMUSG00000108147, Slco1b2, Gm30784, Slco1a1, ENSMUSG00000088239, Slco1a5, Iapp, Etnk1, Sox5, Etfrf1, Dnai7, Sspn, 4930479D17Rik, Ccdc91, ENSMUSG00000072660, ENSMUSG00000086019, ENSMUSG00000108148, ENSMUSG00000070995, Ipo8, 2610017A05Rik, Etfbkmt, Gm3375, Myadm, Tfpt, Prpf31,
Leng1, Gm15929, Tsen34, Mboat7, Leng9, Ppp1r12c, Ptprh, Tmem86b, Tmem238, Zfp628, Zfp524, Fiz1, Gm44973, Gm45069, Zfp583, ENSMUSG00000109080, Zfp582, Or6z6, Zim1, Gm44586, Usp29, Zscan18, Zfp329, Rps5, 1810019N24Rik,
Zfp324, Sult2a5, Sult2a-ps2, Sult2a4, Sult2a-ps3, ENSMUSG00000098782, Obox4-ps2, Selenow, Nop53, ENSMUSG00000093249, Kptn, C5ar2, Ccdc9, Gm45508, Slc1a5, Pnma8c, Ppp5c, Psg16, Mill2, Nova2, Dmwd, Six5, ENSMUSG00000089636, Rtn2, ENSMUSG00000097266,
Ercc1, Trappc6a, Bloc1s3, Relb, Clptm1, Apoe, Gm44658, Zfp114, Zfp109, Zfp108, Zfp94, Gm53033, Xrcc1, 9130221H12Rik, Gsk3a, Pafah1b3, 4732471J01Rik, Cxcl17, Dmac2, Tmem91, Cyp2b10, Gm45225, ENSMUSG00000108692, ENSMUSG00000108487, Gm50480,
Gm44641, Numbl, ENSMUSG00000084974, Sptbn4, Prx, ENSMUSG00000087371, Hipk4, Zfp974, Gm26891, Plekhg2, 1700028B04Rik, Sycn, Fbxo27, Hnrnpl, Gm44702, Lgals4, Map4k1, Eif3k, Dpf1, Wdr87, ENSMUSG00000063623, Clip3, E130208F15Rik, ENSMUSG00000109049, Lin37,
Gm29439, Fxyd7, Fxyd1, Lgi4, Hpn, Gm10640, Gramd1a, Gm5329, Gm5731, Gm28794, Gm12758, ENSMUSG00000086526, Garre1, Kctd15, Gm12781, Gm35611, Nudt19, ENSMUSG00000097509, E130304I02Rik, Gm38340, Gm44806, ENSMUSG00000093540, ENSMUSG00000108334, Plekhf1, Zfp619,
Gm44992, Zfp715, Gm44816, Zfp175, Gm44818, Klk1b4, 1700028J19Rik, 2410002F23Rik, Gm28496, Acp4, Gm7238, Josd2, Ptov1, Gm15545, Prmt1, Irf3, Bcl2l12, Scaf1, Rras, Prr12, Rps11, Kash5, Rpl14-ps1, Trpm4, ENSMUSG00000076036,
Bax, Tulp2, Gm45808, 0610005C13Rik, ENSMUSG00000109632, Fgf21, Dbp, Sack1e, Lmtk3, ENSMUSG00000003271, Gm18706, Abcc8, Tph1, Saal1, Misfa, Tmem86a, Gm45474, LOC102637012, Csrp3, Gm2788, Nav2, ENSMUSG00000109203, Htatip2, Slc6a5, Slc17a6,
Gm29296, Gm45235, Gas2, Svip, Nipa2, ENSMUSG00000087178, Rps12l1, Gm34121, Gm44936, ENSMUSG00000095292, Mir344c, A230057D06Rik, Mir344g, A330076H08Rik, ENSMUSG00000094304, ENSMUSG00000095154, ENSMUSG00000087989, Gm44718, Mphosph10, Mcee, Gm44794, Tjp1, Pcsk6, Gm20684, Lysmd4,
1700112J16Rik, Lrrc28, Ttc23, Gm44669, Synm, Gm45102, 4833412C05Rik, Igf1r, Fam169b, ENSMUSG00000086628, Gm44888, Gm34664, Gm29683, ENSMUSG00000109021, Gm28744, ENSMUSG00000108778, A730056A06Rik, Chd2, Chaserr, Gm44734, ENSMUSG00000089391, Gm45005, Sv2b, Akap13, AU020206,
Mfge8, Abhd2, ENSMUSG00000108387, ENSMUSG00000108460, Ticrr, Gm44974, Arpin, Sema4b, Cib1, Gdpgp1, Vps33b, Prc1, Rccd1, Gm44851, Gm15880, Crtc3, Gm45718, Gm44967, Rps17, Ap3b2, 2900076A07Rik, Whamm, Tm6sf1, Gm45088, ENSMUSG00000108861,
Gm44723, Gm16638, Il16, Cemip, Gm44827, Arnt2, Vmn2r76, Gm44704, ENSMUSG00000094780, ENSMUSG00000096631, Fzd4, AI314278, Prss23, Me3, ENSMUSG00000092071, Gm45223, Gm45220, Ccdc89, Tmem126a, Gm44907, Tmem126b, Dlg2, Gm45159, Gm45161, Prcp,
Gm26862, Tenm4, Mir6394, Gm15412, ENSMUSG00000089259, C230038L03Rik, Nars2, Alg8, Thrsp, Rsf1, Aamdc, Capn5, ENSMUSG00000109149, Gm23479, Gm18943, Gdpd5, Rps3, Snord15a, ENSMUSG00000109559, Neu3, ENSMUSG00000109002, Pgm2l1, Gm34821, P4ha3, ENSMUSG00000099137,
ENSMUSG00000108866, Fam168a, Atg16l2, Arap1, ENSMUSG00000110301, Clpb, ENSMUSG00000073985, Xntrpc, Rnf121, Xndc1, Art5, Or51u1-ps1, Or51s1, Or52ab2, Trim34a, Trim30c, Taf10, Ppfibp2, ENSMUSG00000049740, Or5p58, Ric3, Lmo1, Snora23, Gm17219, Sbf2,
Rnf141, Zbed5-ps, ENSMUSG00000088671, Far1, Insc, ENSMUSG00000089348, A730082K24Rik, Sox6, Snord14a, ENSMUSG00000108359, Xylt1, Syt17, Gm44652, Coq7, Gm45236, Ccp110, Pdilt, ENSMUSG00000109478, Acsm1, Gm45792, Gm39079, Thumpd1, Rexo5, Eri2, Ldaf1,
ENSMUSG00000109445, Anks4b, Mosmo, ENSMUSG00000097343, Gm15774, Mettl9, ENSMUSG00000053358, Igsf6, 1700025J12Rik, 4933432K03Rik, Gga2, Ubfd1, Ears2, Plk1, ENSMUSG00000086942, Gm45847, Gm45846, Aqp8, ENSMUSG00000045928, Katnip, Gtf3c1, Xpo6, Gm30928, Spns1, Nfatc2ip,
Gm45141, Sh2b1, Mir7059, Cln3, Bola2, Slx1b, Gm44855, Ppp4c, Gm57854, Cdipt, Cdiptos, Prrt2, ENSMUSG00000108617, ENSMUSG00000088660, ENSMUSG00000106521, Zfp771, Dctpp1, Gm44729, Zfp764l1, Zfp764, ENSMUSG00000105918, Bcl7c, Mir762, Gm45204, Zfp668,
Zfp646, Prss53, ENSMUSG00000108479, Bckdk, Prss8, Gm44850, Armc5, Zfp696, Rusf1, Bag3, Inpp5f, Tacc2, Plekha1, ENSMUSG00000086108, Gm44625, Chst15, Gm44892, Lhpp, Gm15582, Abraxas2, Fgfr2, Ctbp2, Tex36, ENSMUSG00000110026, Gm45671,
Gm28747, Edrf1, Mmp21, Uros, Bccip, Dhx32, D7Ertd443e, Clrn3, Mki67, Mgmt, Gm10578, Ppp2r2d, Mapk1ip1, Bnip3, Gm9358, Pwwp2b, Adam8, Or13a19, Or13a24, Or13a26, Pgghg, Ifitm1, Ptdss2, Irf7, Sct,
Gatd1, Pidd1, Tollip, Krtap5-26, Ins2, Gm6471, Kcnq1ot1, Gm37364, Nap1l4, Nadsyn1, Mir3105, Shank2, Gm14376, Ppfia1, Fadd, Vmn2r-ps88, Arhgef18, Mcoln1, Pnpla6, Xab2, Pet100, Map2k7, Gm49320, Ccl25, Elavl1,
ENSMUSG00000109448, Gm7461, Gm6410, ENSMUSG00000108941, Gm31463, ENSMUSG00000040467, Mir7654, Gm44541, ENSMUSG00000109162, Nalf1, ENSMUSG00000105098, Gm44761, Abhd13, Lig4, Tnfsf13b, ENSMUSG00000109258, ENSMUSG00000109432, Gm32540, ENSMUSG00000085573, Spaca7b, ENSMUSG00000109986, Gm7600, ENSMUSG00000088641, Tubgcp3, 4931415C17Rik,
Gm15348, Mcf2l, ENSMUSG00000086770, Mir9768, Gm15349, F10, Proz, Lamp1, Gm25014, Tfdp1, Coprs, Fbxo25, Angpt2, Nek3, Ckap2, Gm45452, Gm45453, Polb, Plat, Tcim, ENSMUSG00000109237, Adam5, Plekha2, ENSMUSG00000110148, Gm39147,
ENSMUSG00000088176, Plpp5, Ddhd2, Gm17484, Ash2l, Pomk, Fnta, Gm45307, Gm45580, ENSMUSG00000110351, Gm45646, ENSMUSG00000097262, Chrna6, Gm45490, Gm45489, Tti2, Snord13, Gm8168, Ppp2cb, Gsr, Gm26978, Leprotl1, ENSMUSG00000110178, Gm8268, Lonrf1,
Gm26150, Trmt9b, Dlc1, Sgcz, Micu3, Mir7666, Vps37a, Cnot7, B430010I23Rik, 2810404M03Rik, Fat1, ENSMUSG00000110409, Mtnr1a, Gm45753, Pdlim3, Ufsp2, Cfap96, ENSMUSG00000088629, Gm15634, Gm8575, Helt, Gm45253, Gm16675, ENSMUSG00000110374, ENSMUSG00000109759,
Trappc11, Gm45577, Aga, Neil3, ENSMUSG00000110334, Wdr17, Gpm6a, Sap30, ENSMUSG00000109899, Gm45360, Galnt7, Clcn3, Nek1, Anxa10, Spock3, Gm45513, Cpe, Msmo1, Klhl2, Smim31, ENSMUSG00000064905, Tma16, Npy1r, Gm22018, Sh2d4a,
Zfp781a, Zfp869, ENSMUSG00000079033, Armc6, Sugp2, Rex1bd, Uba52, Ssbp4, ENSMUSG00000080058, Pde4c, Mast3, Ccdc124, Rpl18a, Ano8, Ccdc194, Slc27a1, Zfp709, Zfp882, ENSMUSG00000084610, Cib3, Gm11034, Gm45285, Arhgap10, ENSMUSG00000097882, Prmt9,
Tmem184c, Gm45714, Slc10a7, Rbmxl1, Gm30329, Inpp4b, Or10k2, Gipc1, Ptger1, Ddx39a, Mir8111, ENSMUSG00000074215, Rfx1, C330011M18Rik, Mir709, Mri1, Ier2, Trmt1, G430095P16Rik, Gadd45gip1, Rad23a, Farsa, Syce2, Gcdh, Thsd8,
Zfp791, Orc6, 4921524J17Rik, 1700051O22Rik, Gpt2, Phkb, Gm27168, Gm27016, Cnep1r1, Heatr3, ENSMUSG00000055968, Mir7071, Brd7, Nod2, Cyld, Gm45504, Sall1, Gm45643, Gm6658, Rbl2, Rpgrip1l, Fto, Gm45427, Gm45290, ENSMUSG00000090778,
Gm45909, Ces1d, Ces1f, Ces1g, Gm45764, Gm26843, Gnao1, Gm30606, Nudt21, Ogfod1, Mt3, Mt1, ENSMUSG00000110524, ENSMUSG00000110710, Slc12a3, Psme3ip1, Rspry1, Gm7418, Adgrg1, Katnb1, Gm31036, Gm45853, 4930513N10Rik, Cnot1, Slc38a7,
Gm19232, Gm39234, Cmtm4, Ciao2b, Ces2h, Gm45725, ENSMUSG00000064494, B3gnt9, Tppp3, Agrp, Gm5914, Enkd1, 4933405L10Rik, Dpep2, Zfp90, ENSMUSG00000054069, Cdh1, Vps4a, Gm16208, Pdf, Terf2, Mir7075, Cyb5b, Nob1, Dhodh,
Pkd1l3, Zfp821, Atxn1l, ENSMUSG00000077549, Gm16349, Gm45795, Cmtr2, Cog4, Sf3b3, ENSMUSG00000076382, Rfwd3, Znrf1, Ldhd, Gm22827, Gm10280, Adamts18, Vat1l, 4933408N05Rik, Wwox, Maf, Cdyl2, Cmc2, Cenpn, Gcsh, Sdr42e1,
ENSMUSG00000110453, Atp2c2, Crispld2, Gm38379, Gm26971, Foxl1, ENSMUSG00000098109, Aprt, ENSMUSG00000065915, Ankrd11, Sult5a1, Spata2l, Vps9d1, Zfp276, Tcf25, Nup133, Gm45890, Cog2, Agt, Capn9, Trim67, Gm16237, Irf2bp2, Gm45805, Pard3,
Nrp1, Mir1903, Gm45746, Itgb1, Zfp1006, Gm10718, Kbtbd3, Aasdhppt, ENSMUSG00000094086, Gm48674, Cfap300, Cep126, Trpc6, ENSMUSG00000111061, ENSMUSG00000089477, Jrkl, Ccdc82, Maml2, Gm47564, Gm47154, Cep295, Chordc1, Zfp558, Or7g25, Zfp26,
Zfp426, Zfp266, Fbxl12os, Gm48069, Fbxl12, Ubl5, S1pr2, Icam5, Mir1900, Gm47079, Fdx2, Gm49373, Mir7082, Tyk2, Kri1, Cdkn2d, Ap1m2, Dnm2, Smarca4, Kank2, Swsap1, Zfp653, Gm16845, Gm49318, ENSMUSG00000111856,
Pigyl, Zfp809, Zfp599, Gm39307, Tbx20, Glb1l2, Snx19, ENSMUSG00000111109, Prdm10, Kcnj1, Gm27163, ENSMUSG00000089465, Rpusd4, Sir2l1, Cdon, Gm25630, Ddx25, Pus3, Chek1, Stt3a, Gm26787, ENSMUSG00000093721, Tmem218, Ccdc15, Tbrg1,
Or8g30, ENSMUSG00000111622, AW551984, ENSMUSG00000111305, Or10g7, Or10s1, Scn3b, Gramd1b, ENSMUSG00000111504, Sorl1, ENSMUSG00000076355, D630033O11Rik, Nectin1, Dpagt1, Rps25, Trappc4, Cenatac, Cxcr5, Gm47232, ENSMUSG00000111264, BC049987, Phldb1, Arcn1, Gm48314, Mpzl2,
Fxyd6, Cep164, Apoa1, 4931429L15Rik, ENSMUSG00000094893, Gm47160, Gm47161, Gm47198, Usp28, Gm47543, 2310030G06Rik, Alg9, Ppp2r1b, Gm25558, Sik2, Layn, Fdx1, Gm6981, Exph5, Poglut3, 4930550C14Rik, Tnfaip8l3, Dmxl2, Sh2d7, ENSMUSG00000110867,
Mir5710, Hykk, Psma4, AY074887, Chrna5, Scaper, ENSMUSG00000076281, Gm47175, Imp3, Sin3a, Commd4, Cox5a, Mpi, Scamp2, Cyp1a1, Edc3, Cd276, ENSMUSG00000103486, Rec114, Gm47271, Adpgk, Hexa, Celf6, 9230112J17Rik, ENSMUSG00000095956,
ENSMUSG00000052143, Tle3, Rplp1, Kif23, Glce, ENSMUSG00000111232, Pias1, Gm48193, ENSMUSG00000094201, Smad3, Gm36033, Snapc5, ENSMUSG00000093239, Uchl4, ENSMUSG00000095892, Parp16, Gm16218, Ubap1l, Plekho2, Zfp609, Pclaf, Snx1, Ciao2a, Fbxl22, Usp3,
Rab8b, C2cd4b, Gm28195, Gm47169, Anxa2, Gtf2a2, ENSMUSG00000111043, Adam10, Aqp9, Gm37879, Gm27152, ENSMUSG00000077821, Gm19353, Gm27231, Tex9, Gm7265, ENSMUSG00000096559, Rab27a, Gm28182, ENSMUSG00000111348, Gm37871, Gm26903, Tinag, ENSMUSG00000098370, Gm47790,
Gclc, ENSMUSG00000065037, C920006O11Rik, Gsta4, Cgas, Gm26377, Gm47430, Slc17a5, Cox7a2, 4930429F24Rik, Filip1, Gm48387, Gm27216, Gm37307, Sh3bgrl2, Gm39384, Gm2109, Tpbg, Ube3d, Dop1a, Gm38230, Gm37941, ENSMUSG00000111874, Gm37012, Cep162,
Gm28231, Snx14, ENSMUSG00000094179, ENSMUSG00000094263, ENSMUSG00000096191, 9330159M07Rik, Gm26611, ENSMUSG00000081520, Tbc1d2b, Gm22717, ENSMUSG00000102406, Mir6386, Plscr4, ENSMUSG00000101357, ENSMUSG00000099359, Gm16262, Gm47168, ENSMUSG00000065346, Pcolce2, Gm16127, Trpc1, Atr, 1700065D16Rik, Xrn1, ENSMUSG00000097777,
Gm37195, Atp1b3, ENSMUSG00000056418, ENSMUSG00000102097, Zbtb38, ENSMUSG00000101209, ENSMUSG00000085541, ENSMUSG00000104167, Rbp1, Gm37113, Nck1, Stag1, Pccb, ENSMUSG00000100563, Msl2, Gm37962, Gm47983, Ky, Gm29387, Gm46999, Gm37563, Gm28548, Gm38077, ENSMUSG00000099373, Gm47575,
Gm28959, ENSMUSG00000088317, Manf, Tmem115, Gm16343, Mir7088, Nicn1, Amt, Rhoa, Tcta, Usp4, Ndufaf3, ENSMUSG00000103103, Ip6k2, Gm23034, Slc26a6, Plxnb1, Smarcc1, Mir6236, Gm42638, Nradd, Gm42523, Gm43236, Gm39436, Gm47875,
ENSMUSG00000111532, Clasp2, Fbxl2, Gm7780, Cmtm6, Osbpl10, Ctdspl, Vill, Plcd1, Acaa1b, Oxsr1, Slc22a14, Gm49427, Cx3cr1, ENSMUSG00000111792, Rpsa, 5830454E08Rik, Ulk4, ENSMUSG00000110863, Trak1, Lyzl4os, Gm47097, Nktr, Gm47113, Pomgnt2,
ENSMUSG00000111873, Snrk, Gm47122, Gm35549, 1110059G10Rik, Kif15, Clec3b, Gm23323, Limd1, Ppp2r3d, Shroom4, Ccdc120, Pcsk1n, Suv39h1, Wdr13, Rpgr, Gm14635, Atp6ap2, Maob, Efhc2, Gm5383, Ndufb11, Rbm10, Uxt, A230072C01Rik,
Zfp300, Wdr44, Gm25624, Dock11, Lonrf3, Gm14541, Rpl39, Nkap, Zbtb33, Rhox7-ps1, Xiap, Aifm1, Slc25a14, Firre, Frmd7, A630012P03Rik, Zfp449, Slc9a6, Fhl1, Adgrg4, Rbmx, ENSMUSG00000080555, ENSMUSG00000089177, ENSMUSG00000084185, Mtmr1,
Xlr3a, Gm20455, Gm8501, Fam3a, Dkc1, F8, Fundc2, Cfap47, Gm6964, Mageb18, Pcyt1b, Fam90a1b, Apoo, Spin4, Arhgef9, ENSMUSG00000099037, Pja1, Foxo4, Il2rg, ENSMUSG00000092463, Gjb1, Ogt, Ercc6l, Hdac8, Gm14848,
Chic1, Xist, Ftx, Uprt, 5530601H04Rik, Chmp1b2, Tent5d, Gm14939, Cstf2, Armcx1, Gprasp2, Arxes1, ENSMUSG00000065719, Tmsb15b2, Rnf128, ENSMUSG00000084645, Tsc22d3, ENSMUSG00000082890, Nxt2, Gm8216, Pfkfb1, Huwe1, Mir3113, Tspyl2, Shroom2,
ENSMUSG00000064999, Ubqln2, Nbdy, ENSMUSG00000109128, Gm22359, Prdx4, Mbtps2, Sh3kbp1, Adgrg2, ENSMUSG00000088709, Rbbp7, Rnf138rt1, Ap1s2, Cltrn, Ace2, Gm17604, Glra2, ENSMUSG00000087677, Frmpd4, Arhgap6, G530011O06Rik, Kdm5d, Eif2s3y, Uty
